# GOBP_REGULATION_OF_HAIR_FOLLICLE_DEVELOPMENT

Organism: Homo sapiens
Source: MSigDB 2026.2.Hs, GO biological process

regulation of hair follicle development

Members (13):
- CDH3 (cadherin 3)
- FERMT1 (FERM domain containing kindlin 1)
- FOXN1 (forkhead box N1)
- FST (follistatin)
- GAL (galanin and GMAP prepropeptide)
- HPSE (heparanase)
- KRT17 (keratin 17)
- NUMA1 (nuclear mitotic apparatus protein 1)
- PKP3 (plakophilin 3)
- TGFB2 (transforming growth factor beta 2)
- TNF (tumor necrosis factor)
- TRADD (TNFRSF1A associated via death domain)
- WNT5A (Wnt family member 5A)

Exact source: GO:0051797
